Organism: Xenopus laevis
Source: Gene Ontology annotations
Aspect: biological process
Evidence codes: IEA electronic annotation

Genes annotated directly (2):
- slc35f6.L (solute carrier family 35 member F6 L homeolog): acts upstream of or within, IEA
- slc35f6.S (solute carrier family 35 member F6 S homeolog): acts upstream of or within, IEA

GO term: negative regulation of mitochondrial outer membrane permeabilization involved in apoptotic signaling pathway
Any process that stops, prevents or reduces the frequency, rate or extent of mitochondrial outer membrane permeabilization involved in apoptotic signaling pathway.
Identifier: GO:1901029
Synonyms: down regulation of mitochondrial outer membrane permeabilization; down regulation of MOMP; down-regulation of mitochondrial outer membrane permeabilization; down-regulation of MOMP; downregulation of mitochondrial outer membrane permeabilization; downregulation of MOMP
Parent terms: is a negative regulation of organelle organization; is a negative regulation of mitochondrial membrane permeability; is a regulation of mitochondrial outer membrane permeabilization involved in apoptotic signaling pathway; is a negative regulation of apoptotic signaling pathway
Regulates: negatively regulates mitochondrial outer membrane permeabilization
